GO term: regulation of retrograde vesicle-mediated transport, Golgi to ER
Species: Sus scrofa
Database: Gene Ontology annotations
Description: Any process that modulates the frequency, rate or extent of retrograde vesicle-mediated transport, Golgi to ER.
Identifier: GO:2000156
Synonyms: regulation of cis-Golgi to rough endoplasmic reticulum transport; regulation of cis-Golgi to rough endoplasmic reticulum vesicle-mediated transport; regulation of cis-Golgi to rough ER transport; regulation of cis-Golgi to rough ER vesicle-mediated transport; regulation of retrograde (Golgi to ER) transport; regulation of retrograde transport, Golgi to endoplasmic reticulum
Parent terms: is a regulation of vesicle-mediated transport
Regulates: regulates retrograde vesicle-mediated transport, Golgi to endoplasmic reticulum
Aspect: biological process
Evidence codes: IBA biological aspect of ancestor; IEA electronic annotation

Genes annotated directly (2):
- BET1L (Bet1 golgi vesicular membrane trafficking protein like): involved in, IBA; IEA
- RAB33B (RAB33B, member RAS oncogene family): involved in, IEA
